Organism: Homo sapiens
Source: Harmonizome dataset Achilles Cell Line Gene Essentiality Profiles
Set type: cell line
Association: gene-cell line associations by sensitivity of cell line to gene knockdown
Measurement: relative cell proliferation

Increased fitness (177):
CFD, RTP1, H2AC15, DNAJB12, RPSAP9, SLC25A3, MAN2B1, UCN, GTF2A1, LHB, ADAT3, DNAI1, PPP1R16B, RPRD1A, NDUFA11, E2F1, KCNE2, BTF3P11, RPSA2, KLF13, OR51V1, BCAR3, XAB2, ZBTB22, SLC26A9,
SF3A3, NMRAL1, CP, DYNLT3, NPHP4, CARD14, RPL32, DIMT1, PIK3CA, FOXS1, RPL34, H1-2, DHRS13, ACR, EXOSC9, CLASP1, SRD5A1, FOXH1, TARBP1, STRN4, H2AC7, OR2L13, CLCA3P, AQR, CD320,
TRA2A, RPS13, EGR3, SF3B2, GBA1, H2AC11, HOXC13, MXD4, AKR7A2, MRPS21, GLUD1, CLEC4D, BHLHE22, FXYD7, MAP2K3, SOX18, LOC100508408, EBF2, ABHD16A, POLR2F, KDM4C, RPL23A, PRDM12, PURA, MIB2,
RPS19, GLUD2, ZNF267, OGG1, NRBP1, MMP15, GPBAR1, PRTN3, RPSA, CCNC, FETUB, ALG10B, AATF, NRGN, MLEC, ZNF576, KCTD6, DDX49, PAPOLA, LIMD1, TSKU, RNF149, ALPG, YWHAE, TRIM26,
AFG3L2, RDH10, HTR7, PRPF19, HOXA10, HTT, GZMM, ARHGAP29, ATP6V0A4, UBAP1, ACSS1, TEX30, MKX, DKK3, ETFDH, ICAM5, HMGN1, PITX3, OR7C2, CD207, PECR, ATG4C, PLAG1, H3C4, SLC34A1,
MCTP1, BEGAIN, REPIN1, HECTD2, IGFBP5, H2AC4, SKI, G3BP2, RPS11, SPI1, PCDHGA10, SP8, ISX, CPSF1, GALNT4, PTBP1, CHEK2, DUS1L, KCNG4, GAL3ST4, GDF10, CYP2A6, NACA, MAP7D1, SLC27A6,
ABCA6, CCT2, APOBEC3H, DDX47, GRIN2B, TAMALIN, GRSF1, IVD, ZC3H18, SRRM2, RPS6KA3, SPPL2A, SLC13A1, NAPA, PCDHB11, CELA2B, FBXO34, SLC35A4, GTF3C3, ELMO3, PLSCR2, RAPGEF1, OSGEP, PLAGL1, RAB14,
SCARA3, STK3

Decreased fitness (212):
TSC22D3, ZNF665, EIF2D, MEF2A, OR12D3, NRDC, CD109, BCL7C, ITGB3BP, TNNC2, PSMD5, FAHD1, TXNDC17, IL20, ZNF124, PPP1R12A, SPOCK1, ADPGK, SLC10A6, SRP9, NFAT5, RND3, CRLF3, MUCL3, GRIN1,
CXCL16, PAN3, CYP3A4, MOB4, ADRB2, CD81, IL17A, IL7, ZNF521, PLAAT1, ADI1, USO1, CEACAM6, KIF16B, TPM3, OSR1, FBXO3, RNASE6, ATP6V0D2, GRB10, NAV3, ARL3, PPM1A, ENAM, SENP8,
ANXA1, CNTRL, BMPR2, PTER, DDX52, ZBTB33, PPP1R9A, DSG4, CPN1, RGS17, CDH6, CETP, CYP4F22, SLAMF1, NEUROD4, SKA2, UMODL1, STX4, ATF6, IL4R, JOSD1, TXNDC15, DNAH5, C11orf24, LOC286297,
PRDX6, PGAP1, FBXL20, HTR4, NECTIN3, PLXNA4, EBAG9, MTA3, POFUT2, TMEM33, AADAT, DTX3L, GUCY1A2, SV2B, PCDHA8, SCYL3, GFUS, GIT2, PCDHA13, DCX, PPP2R2D, LSM1, ALDH1A1, ZNF236, CHRNB2,
HPR, CDH7, KIR3DX1, MARF1, PPP1R10, CYP21A1P, FBXO9, ZNF449, TBP, CD47, IQGAP2, CHRNA3, EAF2, PPM1M, F3, ABCC5, ZNF514, POLDIP3, DEGS1, FKBP9, SPCS2, PARP8, ARHGAP1, USP30, CASP2,
CRELD1, BCL2L2, ING2, MAPT, BRIP1, PSMD11, SYT4, CEBPZ, FGG, SYNPR, ABCA7, STX17, FCER1A, TSN, ZIM2, MTRR, ADAMTS1, LYZL1, SCN1B, OR7A5, NECTIN4, EXOSC4, GABRQ, VN1R1, CLASRP,
PRRG4, CEACAM1, GPR160, TAS2R10, BHMT2, RAC3, TSC1, TPM2, SIX4, EGFL6, MGP, CPPED1, BMP2K, NUDT9, API5, LRP4, RALGAPA1, CUL5, ZNF426, HTR1E, SASH3, CDC14C, CBR1, CYP2B6, BCL2L11,
KRT23, TGFB2, GUCA1A, GZMH, TSC2, HS6ST3, CYP11A1, DPP8, ZNF222, ACO1, RHOT1, CHRNA1, GEN1, CENPN, HACL1, CYP1A2, TXNDC8, DCN, P3H2, SLC10A2, CCL8, DSTYK, NELL2, ATP6V1G2, CHD2,
SMPD1, PCDHA6, EPCAM, LYRM2, PAQR3, PGM5, SLC25A12, EDAR, CACNA2D1, SUB1, SCNN1G, DDX4

Gene list: U178
cell line derived from central nervous system (Cancer Cell Line Encyclopedia)
